Organism: Homo sapiens
Source: MSigDB 2026.2.Hs, Human Phenotype Ontology

Members (151):
ARL3, TMEM231, RET, LZTFL1, CEP120, RPGRIP1L, RAD51C, SCAPER, SDCCAG8, UBE2T, FANCL, GP1BB, CEP104, HIRA, KIAA0586, TBX1, BBS1, GDNF, MKKS, BRIP1, SH2B1, KATNIP, RFWD3, SMO, PIGY,
PIGV, PALB2, ARX, KIT, PIGW, FANCI, ARVCF, TRIM32, MYO1H, AHI1, BCOR, COMT, MKS1, CEP290, NPHP1, ABCD1, TMEM138, PIBF1, PIGO, FANCE, PHOX2B, INPP5E, ARL13B, NAA10, BBS12,
APC2, TCTN3, SUFU, BBS9, TMEM67, FANCG, IFT27, ZNF423, SETBP1, BBS5, PGAP2, BDNF, TTC8, FOXF1, KIAA0753, SOX10, SLC6A8, TOGARAM1, XRCC2, SREBF1, ATP7A, BBS2, MBTPS2, L1CAM, ERBB2,
CC2D2A, PIGN, IFT172, PAX3, BBS4, SCLT1, OFD1, BRCA2, CSPP1, SLX4, RMRP, PIGL, RREB1, SALL4, FANCA, SNAI2, MAD2L2, TUBA1A, EDN3, BBS7, KRAS, ARL6, FAAP100, CEP41, KIFBP,
TMEM216, DDX3X, WDPCP, SEMA3D, NRTN, KITLG, PDE6D, ECE1, PGAP3, FANCB, DDX59, SEC24C, ASCL1, TCTN2, TCF4, DHCR7, BRCA1, FANCF, HYLS1, B9D1, EDNRB, CPLANE1, B9D2, SEMA3C, SF3B4,
IFT74, TCTN1, ERCC4, TMEM218, CFAP418, JMJD1C, ATRX, LBX1, FANCD2, TMEM237, MITF, FANCC, BBIP1, RAD51, ACTG2, CBY1, UFD1, ERBB3, ARMC9, FANCM, TYR, NSD1, CEP19, ZEB2, BBS10,
CCDC28B

Gene set: HP_AGANGLIONIC_MEGACOLON
Aganglionic megacolon. An abnormality resulting from a lack of intestinal ganglion cells (i.e., an aganglionic section of bowel) that results in bowel obstruction with enlargement of the colon. [https://orcid.org/0000-0002-0736-9199, PMID:17965226]
Exact source: HP:0002251
